# ZNF41 (zinc finger protein 41)

Organism: Homo sapiens
Source: ChEA3 tissue library, urinary
Content: genes co-expressed with the factor in samples of this tissue

Co-expressed genes (300):
PARP4, ZDHHC20, ZNF107, DDI2, AKAP11, RALGAPB, ARFGEF2, ZNF816, ZNF468, AHR, NCOA3, RP11-274B21.1, TC2N, ZNF81, ZBTB1, RP11-255H23.2, NF1, SPG11, ZNF436, ZNF75D, ZFP62, ZNF443, ZNF217, VPS13C, ATOSA,
ZNF680, LNPEP, STXBP5, SOS1, ZNF525, SLC38A1, RAB11FIP1P1, ITCH, ZNF808, BICRAL, CILK1, ARAP2, ATP11B, MFAP3, ZNF600, SLC38A2, LRRC37A16P, CTD-2331H12.8, OXR1, ERCC6, RP11-488L18.4, TET2, RFX7, HEATR5B, KMT2C,
GPD2, ZNF252P, NCOA2, RBL2, RP11-507K12.1, PPP6R3, TNKS2, RP11-705C15.2, RP11-420A21.1, ZNF28, ZNF699, ATF7IP, TMEM87B, BNIP2, ZNF845, LONP2, SLK, ZNF254, FRYL, TMEM181, PDS5A, ZNF484, SCAF11, COG3, ARHGAP32,
NFYA, FAM20B, CCSER1, RP11-393I2.2, ZNF91, ZNF12, TANC2, RPL9P30, BNIP3P26, QSER1, ADAM10, ATP8B1, PARP8, ARID2, RP11-162G10.1, ZNF586, KLF3, TP53INP1, GTF2I, TAB3, CNOT1, ZNF211, NIPAL2, ZMYM2, FBXL4,
ZNF160, LNX2, SP1, DICER1, RBAK, ZNF823, RP3-382I10.7, IKZF2, ZNF799, COX5BP3, BNIP3P10, ENTPD7, MRTFB, COG5, NBN, ZNF708, RP11-269G24.7, BRWD3, NDUFS5P1, CTNND1, GCNT4, EFCAB14, ZNF33A, DDX3P1, ZNF561,
RNF111, INPP4B, AC004980.10, ZNF700, BNIP3P39, POF1B, RP11-332O19.2, RAPH1, USP34, CDH1, ATMIN, FAT1, RESF1, MCTP2, PGGT1B, DDX18P1, WASHC5, PPP1R11P2, MAP4K5, EXOC4, ERI2, ASXL2, CAST, VCPIP1, CPNE3,
ANKRD50, FBXO38, CRYBG3, SCYL2, MTERF1, ARFGEF3, RP1-37M3.8, ZNF528, DENND4A, KLF5, RP5-1021I20.4, LPP, ZNF304, BRAF, HELZ, SMG1P1, ZNF407, SERINC5, DENND4C, PIGN, SETX, ARFGEF1, NFAT5, AGO4, RP11-927P21.5,
RELCH, ZNF846, DMXL2, GNA13, IRAG2, ENTPD3, DGKH, BLTP1, RP5-1049G16.4, ZNF292, RYK, ZNF737, LCOR, PSME4, ZNF75BP, ZNF805, EOGT, UBE4A, TMLHE, PTPRK, NPEPPS, NCKAP1, CTD-2331H12.5, VPS13B, AC005154.8,
SAMD12, ANO6, PIAS1, ELK4, OMG, TBX3, TULP4, GNPTAB, PPARG, VPS13D, VPS8, SNX13, ZNF626, AC003989.4, RP11-632K20.7, IQGAP1, CTC-527H23.1, RIC1, CEP192, KTN1, RP11-511H9.3, FAM111A, TMEM154, FRY, PFN1P2,
EP300, ZNF33BP1, TCP11L2, CHD9, ERAP1, PTBP3, TATDN1P1, ZNF507, TBL1XR1, TBC1D2B, PDCD6IP, SERINC3, USP31, MARCHF7, MON2, CTC-493P15.2, MAPK14, UBR2, RAD50, EFR3A, USF3, RP11-271K11.5, ZFC3H1, N4BP1, ABHD2,
SDR42E1, ZNF417, CH17-258A22.4, CHM, TAOK1, EHF, BNIP3P8, ATP7A, ZNF792, USP15, LRRC1, ATP2C2, DIAPH2, BIRC6, CYP19A1, AQR, TMEM144, RP11-484D2.3, R3HCC1L, ZNF613, USP3, MAP3K5, TMEM260, CAP2P1, BTBD3,
DENND2D, TATDN2P2, RP11-56B16.1, PAPOLA, CROT, MARF1, SNX14, INPP4A, PSD3, TRAK1, LATS1, EIF4BP5, COX6CP14, EEA1, MYCBP2, RP13-104F24.1, RP11-220I1.4, VWA8, BNIP3P24, SGPL1, FERP1, CENPUP2, SPDYE3, PRDM2, ZNF836
